zf-TRAF domain binding
Xenopus laevis, Gene Ontology annotations

Binding to a TRAF-type zinc finger domain of a protein.

Identifier: GO:0044198
Synonyms: TRAF-type zinc finger domain binding; zinc finger TRAF-type domain binding; zinc-finger-TRAF domain binding
Parent terms: is a protein domain specific binding
Aspect: molecular function
Evidence codes: IPI physical interaction

Genes annotated directly (1):
- tifa.S (TRAF-interacting protein with forkhead-associated domain S homeolog): enables, IPI with traf6.S PMID:16023795; IPI with traf6.L PMID:16023795
